Relations of Homo sapiens CCDC39 in curated interaction databases, through Pathway Commons

CCDC39 interacts with CUL3 (IntAct/BioGRID) [PMID 21145461]; DYNC1LI1 (BioGRID) [PMID 35271311]; HYOU1 (IntAct/BioGRID) [PMID 30021884]; RNF123 (BioGRID) [PMID 29676528]; SEM1 (BioGRID) [PMID 24515614]; YWHAH (BioGRID) [PMID 35271311].